PD218596
Homo sapiens, Probes & Drugs

Targets (5):
- LMNA (lamin A/C): biochemical pActivity 4.45
- MAOA (monoamine oxidase A): biochemical pActivity 4.73
- MAOB (monoamine oxidase B): biochemical pActivity 6.03
- MAPT (microtubule associated protein tau): biochemical pActivity 4.6
- RORC (RAR related orphan receptor C): biochemical pActivity 4.65
